Gene list: Response to elevated platelet cytosolic Ca2+
Species: Homo sapiens
Database: Harmonizome dataset Reactome Pathways
Link: http://www.reactome.org/PathwayBrowser/#/R-HSA-76005
Set type: pathway
Association: protein-pathway associations from curated pathways
Measurement: association by literature curation

Genes (84):
- A2M (alpha-2-macroglobulin)
- ABCC4 (ATP binding cassette subfamily C member 4 (PEL blood group))
- ACTN1 (actinin alpha 1)
- ACTN2 (actinin alpha 2)
- ACTN4 (actinin alpha 4)
- ALB (albumin)
- ALDOA (aldolase, fructose-bisphosphate A)
- APOA1 (apolipoprotein A1)
- APP (amyloid beta precursor protein)
- BRPF3 (bromodomain and PHD finger containing 3)
- CALM1 (calmodulin 1)
- CALU (calumenin)
- CAP1 (cyclase associated actin cytoskeleton regulatory protein 1)
- CD36 (CD36 molecule (CD36 blood group))
- CD63 (CD63 molecule)
- CD9 (CD9 molecule)
- CFD (complement factor D)
- CFL1 (cofilin 1)
- CLU (clusterin)
- EGF (epidermal growth factor)
- F13A1 (coagulation factor XIII A chain)
- F5 (coagulation factor V)
- F8 (coagulation factor VIII)
- FGA (fibrinogen alpha chain)
- FGB (fibrinogen beta chain)
- FGG (fibrinogen gamma chain)
- FLNA (filamin A)
- FN1 (fibronectin 1)
- GAS6 (growth arrest specific 6)
- HABP4 (hyaluronan binding protein 4)
- HGF (hepatocyte growth factor)
- HRG (histidine rich glycoprotein)
- HSPA5 (heat shock protein family A (Hsp70) member 5)
- IGF1 (insulin like growth factor 1)
- IGF2 (insulin like growth factor 2)
- ITGA2B (integrin subunit alpha 2b)
- ITGB3 (integrin subunit beta 3)
- KNG1 (kininogen 1)
- LAMP2 (lysosome associated membrane protein 2)
- LEFTY2 (left-right determination factor 2)
- MMRN1 (multimerin 1)
- PDGFA (platelet derived growth factor subunit A)
- PDGFB (platelet derived growth factor subunit B)
- PECAM1 (platelet and endothelial cell adhesion molecule 1)
- PF4 (platelet factor 4)
- PFN1 (profilin 1)
- PLEK (pleckstrin)
- PLG (plasminogen)
- POTEKP (POTE ankyrin domain family member K, pseudogene)
- PPBP (pro-platelet basic protein)
- PPIA (peptidylprolyl isomerase A)
- PRKCA (protein kinase C alpha)
- PRKCB (protein kinase C beta)
- PRKCG (protein kinase C gamma)
- PROS1 (protein S)
- PSAP (prosaposin)
- SCG3 (secretogranin III)
- SELP (selectin P)
- SERPINA1 (serpin family A member 1)
- SERPINE1 (serpin family E member 1)
- SERPINF2 (serpin family F member 2)
- SERPING1 (serpin family G member 1)
- SOD1 (superoxide dismutase 1)
- SPARC (secreted protein acidic and cysteine rich)
- SRGN (serglycin)
- STX4 (syntaxin 4)
- STXBP3 (syntaxin binding protein 3)
- TF (transferrin)
- TGFB1 (transforming growth factor beta 1)
- TGFB2 (transforming growth factor beta 2)
- TGFB3 (transforming growth factor beta 3)
- THBS1 (thrombospondin 1)
- TIMP1 (TIMP metallopeptidase inhibitor 1)
- TLN1 (talin 1)
- TMSB4X (thymosin beta 4 X-linked)
- TTN (titin)
- TUBA4A (tubulin alpha 4a)
- VCL (vinculin)
- VEGFA (vascular endothelial growth factor A)
- VEGFB (vascular endothelial growth factor B)
- VEGFC (vascular endothelial growth factor C)
- VEGFD (vascular endothelial growth factor D)
- VWF (von Willebrand factor)
- WDR1 (WD repeat domain 1)
